# sensory neuron

Organism: Caenorhabditis elegans
Source: Alliance of Genome Resources curated wild-type expression
Further genes annotated only to more specific terms: 1075

neuron that senses external stimuli and transduce them to signals internal to the organism.

Genes expressed here (123):
- unc-76 (MitMem_reg domain-containing protein;UNC-76): (Nematoda Life Stage, immunohistochemistry) PMID:9096408
- srv-8 (Serpentine Receptor, class V): (Nematoda Life Stage, in situ reporter) PMID:29293491
- octr-1 (G-protein coupled receptors family 1 profile domain-containing protein): (Nematoda Life Stage, in situ reporter) PMID:18057198
- nmgp-1 (Neuronal Membrane GlycoProtein): (adult hermaphrodite Ce, in situ reporter) PMID:34816431
- gnrr-6 (G-protein coupled receptors family 1 profile domain-containing protein): (Nematoda Life Stage, in situ reporter) PMID:32555288
- lnp-1 (Endoplasmic reticulum junction formation protein lunapark;Endoplasmic reticulum junction formation protein lunapark-1): (Nematoda Life Stage, in situ reporter) PMID:18279315
- bbs-2 (BBSome complex member bbs-2): (Nematoda Life Stage, in situ reporter) PMID:22683808
- xbx-6 (Protein lifeguard 1-like): (Nematoda Life Stage, in situ reporter) PMID:22683808
- dyf-3 (Clusterin-associated protein 1 homolog): (Nematoda Life Stage, in situ reporter) PMID:22683808
- ift-139 (Tetratricopeptide repeat protein 21 homolog): (Nematoda Life Stage, in situ reporter) PMID:22683808
- osm-12 (BBSome complex member bbs-7): (Nematoda Life Stage, in situ reporter) PMID:22683808
- ins-1 (Insulin-like peptide INSL5): (Nematoda Life Stage, in situ reporter) PMID:23539137; (Nematoda Life Stage, in situ reporter) PMID:24671950
- ins-29 (INSulin related): (Nematoda Life Stage, in situ reporter) PMID:23539137
- tor-2 (Torsin): (Nematoda Life Stage, in situ reporter) PMID:15829632
- ins-20 (INSulin related): (Nematoda Life Stage, in situ reporter) PMID:23539137
- jamp-1 (JNK1/MAPK8-associated membrane protein homolog): (Nematoda Life Stage, in situ reporter) PMID:24098140
- bbs-5 (BBSome complex member bbs-5): (Nematoda Life Stage, in situ reporter) PMID:22683808
- ins-16 (INSulin related): (Nematoda Life Stage, in situ reporter) PMID:23539137
- frm-2 (Moesin/ezrin/radixin homolog 1): (Nematoda Life Stage, in situ reporter) PMID:30683663
- mapk-15 (Mitogen-activated protein kinase 15): (larva Ce, in situ reporter) PMID:29879119
- nhr-4 (Nuclear hormone receptor family member nhr-4): (Nematoda Life Stage, in situ reporter) PMID:22683808
- cst-1 (Serine/threonine-protein kinase cst-1 37kDa subunit): (Nematoda Life Stage, in situ reporter) PMID:16751106
- mksr-2 (B9 domain-containing protein 2): (Nematoda Life Stage, in situ reporter) PMID:22683808
- ins-13 (INSulin related): (Nematoda Life Stage, in situ reporter) PMID:23539137
- rib-1 (Exostosin-1 homolog): (Nematoda Life Stage, in situ reporter) PMID:28068429
- smf-1 (NRAMP-like transporter smf-1): (Nematoda Life Stage, in situ reporter) PMID:19924247
- daf-28 (uncharacterized protein): (Nematoda Life Stage, in situ reporter) PMID:23539137; (Nematoda Life Stage, in situ reporter) PMID:32981418
- kal-1 (WAP-type 'four-disulfide core): (Nematoda Life Stage, in situ reporter) PMID:11983919; (Nematoda Life Stage, in situ reporter) PMID:11874923
- numr-1 (PB1 domain-containing protein): (Nematoda Life Stage, in situ reporter) PMID:20501697
- ins-21 (putative insulin-like peptide alpha-type 1): (Nematoda Life Stage, in situ reporter) PMID:23539137
- ins-22 (putative insulin-like peptide alpha-type 2): (Nematoda Life Stage, in situ reporter) PMID:23539137
- ift-20 (Intraflagellar transport protein 20 homolog): (Nematoda Life Stage, in situ reporter) PMID:22683808
- che-2 (WD_REPEATS_REGION domain-containing protein): (Nematoda Life Stage, in situ reporter) PMID:22683808
- dyf-13 (Intraflagellar transport protein 56 homolog): (Nematoda Life Stage, in situ reporter) PMID:22683808
- asic-2 (Degenerin-like protein asic-2): (Nematoda Life Stage, in situ reporter) PMID:22683808
- pkc-2 (Protein kinase C;Protein kinase C-like 2): (Nematoda Life Stage, northern) PMID:9045693
- mks-1 (MecKel-Gruber Syndrome (MKS) homolog): (Nematoda Life Stage, in situ reporter) PMID:22683808
- grk-2 (G protein-coupled receptor kinase 2): (Nematoda Life Stage, immunohistochemistry) PMID:15157420
- mir-1022 (ncRNA): (Nematoda Life Stage, in situ reporter) PMID:29481550
- daf-25 (Dauer abnormal formation protein 25): (Nematoda Life Stage, in situ reporter) PMID:21124861
- ins-35 (INSulin related): (Nematoda Life Stage, in situ reporter) PMID:23539137
- srv-5 (Serpentine receptor class gamma): (Nematoda Life Stage, in situ reporter) PMID:29293491
- nhr-62 (NR LBD domain-containing protein;Nuclear hormone receptor family member nhr-62): (Nematoda Life Stage, in situ reporter) PMID:23935515
- mksr-1 (B9 domain-containing protein 1): (Nematoda Life Stage, in situ reporter) PMID:22683808
- xbx-5 (X-BoX promoter element regulated): (Nematoda Life Stage, in situ reporter) PMID:22683808
- osm-6 (Intraflagellar transport protein 52 C-terminal domain-containing protein): (Nematoda Life Stage, in situ reporter) PMID:22683808
- asna-1 (ATPase asna-1): (Nematoda Life Stage, in situ reporter) PMID:17289575
- xbx-4 (DUF3719 domain-containing protein): (Nematoda Life Stage, in situ reporter) PMID:22683808
- aakg-5 (CBS domain-containing protein): (Nematoda Life Stage, in situ reporter) PMID:24516399
- gasr-8 (uncharacterized protein): (Nematoda Life Stage, in situ reporter) PMID:22683808
- ins-32 (INSulin related): (Nematoda Life Stage, in situ reporter) PMID:23539137
- shl-1 (BTB domain-containing protein): (Nematoda Life Stage, in situ reporter) PMID:16899454
- tub-1 (Tubby protein homolog 1): (Nematoda Life Stage, in situ reporter) PMID:22683808
- ins-3 (putative insulin-like peptide beta-type 3): (Nematoda Life Stage, in situ reporter) PMID:23539137
- ins-8 (INSulin related): (Nematoda Life Stage, in situ reporter) PMID:23539137
- ins-39 (INSulin related): (Nematoda Life Stage, in situ reporter) PMID:23539137
- egl-36 (Potassium voltage-gated channel protein egl-36): (Nematoda Life Stage, in situ reporter) PMID:9247272; (Nematoda Life Stage, in situ reporter) PMID:33688626
- xbx-9 (XK-related protein): (Nematoda Life Stage, in situ reporter) PMID:22683808
- ceph-41 (Rhodanese domain-containing protein): (Nematoda Life Stage, in situ reporter) PMID:34113804
- nud-1 (Nuclear migration protein nudC): (Nematoda Life Stage, in situ reporter) PMID:22683808
- kgb-1 (GLH-binding kinase 1): (all stages Ce, in situ reporter) PMID:30401765; (all stages Ce, in situ reporter) PMID:30291110; 4 more
- pes-1 (Forkhead box protein pes-1): (Nematoda Life Stage, in situ reporter) PMID:22683808
- ins-11 (B-chain-like peptide): (Nematoda Life Stage, in situ reporter) PMID:23539137
- dyn-1 (Dynamin): (Nematoda Life Stage, in situ reporter) PMID:9294229
- ins-23 (putative insulin-like peptide alpha-type 3): (Nematoda Life Stage, in situ reporter) PMID:23539137
- numr-2 (PB1 domain-containing protein): (Nematoda Life Stage, in situ reporter) PMID:20501697
- ins-4 (putative insulin-like peptide beta-type 1): (Nematoda Life Stage, in situ reporter) PMID:23539137
- nphp-1 (Nephrocystin-1-like protein): (Nematoda Life Stage, in situ reporter) PMID:22683808
- shk-1 (Potassium voltage-gated channel protein shk-1): (Nematoda Life Stage, in situ reporter) PMID:16899454; (Nematoda Life Stage, in situ reporter) PMID:21611156
- ceh-60 (Homeobox protein ceh-60): (Nematoda Life Stage, in situ reporter) PMID:30956009
- cnb-1 (EF-hand domain-containing protein;Protein phosphatase 2B regulatory subunit cnb-1): (Nematoda Life Stage, in situ reporter) PMID:21611156
- grdn-1 (Girdin homolog): (Nematoda Life Stage, expression assay) PMID:27623382
- srw-145 (G-protein coupled receptors family 1 profile domain-containing protein): (Nematoda Life Stage, in situ reporter) PMID:29293491
- sra-10 (Serpentine receptor class alpha-10): (Nematoda Life Stage, in situ reporter) PMID:7585938
- nhr-66 (Nuclear hormone receptor family member nhr-66): (Nematoda Life Stage, expression assay) PMID:33259792
- ins-18 (INSulin related): (Nematoda Life Stage, in situ reporter) PMID:24671950; (Nematoda Life Stage, in situ reporter) PMID:23539137
- kqt-2 (Ion transport domain-containing protein): (Nematoda Life Stage, in situ reporter) PMID:30775442
- C10C6.7 (uncharacterized protein): (Nematoda Life Stage, in situ reporter) PMID:26949257
- cah-1 (Alpha-carbonic anhydrase domain-containing protein;Putative carbonic anhydrase-like protein 1): (Nematoda Life Stage, in situ reporter) PMID:21435556
- odr-4 (Odorant response abnormal protein 4): (Nematoda Life Stage, in situ reporter) PMID:22683808
- mks-3 (Meckelin): (Nematoda Life Stage, in situ reporter) PMID:22683808
- osta-1 (Organic solute transporter alpha-like protein 1): (Nematoda Life Stage, in situ reporter) PMID:23482491
- osm-1 (Intraflagellar transport protein osm-1): (Nematoda Life Stage, in situ reporter) PMID:22683808
- che-13 (Intraflagellar transport protein che-13): (Nematoda Life Stage, in situ reporter) PMID:22683808
- nhr-258 (Nuclear Hormone Receptor family): (Nematoda Life Stage, in situ reporter) PMID:22683808
- ZC506.1 (alpha-1,2-Mannosidase): (Nematoda Life Stage, in situ reporter) PMID:35192599
- ins-30 (INSulin related): (Nematoda Life Stage, in situ reporter) PMID:23539137
- ocr-2 (Ion transport domain-containing protein): (Nematoda Life Stage, in situ reporter) PMID:17057248
- ins-9 (INSulin related): (Nematoda Life Stage, in situ reporter) PMID:23539137
- mbr-1 (Mblk-1-related factor 1): (Nematoda Life Stage, in situ reporter) PMID:16139210
- tsp-14 (Tetraspanin-14): (Nematoda Life Stage, in situ reporter) PMID:35089916
- xbx-3 (X-BoX promoter element regulated): (Nematoda Life Stage, in situ reporter) PMID:22683808
- nphp-4 (uncharacterized protein): (Nematoda Life Stage, in situ reporter) PMID:22683808
- ins-5 (Putative insulin-like peptide beta-type 6): (Nematoda Life Stage, in situ reporter) PMID:23539137
- F18H3.1 (SPRY domain-containing protein 7): (Nematoda Life Stage, in situ reporter) PMID:24098140
- dyf-2 (WD repeat-containing protein dyf-2): (Nematoda Life Stage, in situ reporter) PMID:22683808
- pezo-1 (Piezo-type mechanosensitive ion channel component 1): (Nematoda Life Stage, in situ reporter) PMID:35100363
- osm-5 (Intraflagellar transport protein 88 homolog): (Nematoda Life Stage, in situ reporter) PMID:22683808; (Nematoda Life Stage, in situ reporter) PMID:11301258
- nhr-44 (Nuclear hormone receptor family member nhr-44): (Nematoda Life Stage, in situ reporter) PMID:22683808
- ins-12 (INSulin related): (Nematoda Life Stage, in situ reporter) PMID:23539137
- top-1 (DNA topoisomerase 1): (Nematoda Life Stage, in situ reporter) PMID:22452997
- sri-39 (Serpentine Receptor, class I): (Nematoda Life Stage, in situ reporter) PMID:29293491
- bbs-8 (Tetratricopeptide repeat protein 8): (Nematoda Life Stage, in situ reporter) PMID:22683808
- nhr-22 (Nuclear hormone receptor family member nhr-22): (Nematoda Life Stage, in situ reporter) PMID:18629017
- ins-38 (pseudo): (Nematoda Life Stage, in situ reporter) PMID:23539137
- clhm-1 (Calcium homeostasis modulator protein): (Nematoda Life Stage, in situ reporter) PMID:23884934
- twk-4 (Potassium channel domain-containing protein): (Nematoda Life Stage, in situ reporter) PMID:11301195
- nhr-194 (pseudo): (Nematoda Life Stage, in situ reporter) PMID:22683808
- sdn-1 (Syndecan;putative syndecan): (Nematoda Life Stage, in situ reporter) PMID:16176946
- ins-14 (INSulin related): (Nematoda Life Stage, in situ reporter) PMID:23539137
- fmi-1 (Cadherin EGF LAG seven-pass G-type receptor fmi-1): (Nematoda Life Stage, in situ reporter) PMID:20876647
- dyf-11 (TRAF3-interacting protein 1): (Nematoda Life Stage, in situ reporter) PMID:22683808
- che-11 (WD_REPEATS_REGION domain-containing protein): (Nematoda Life Stage, in situ reporter) PMID:22683808
- irk-3 (IRK_C domain-containing protein;Inward rectifier potassium channel C-terminal domain-containing protein): (Nematoda Life Stage, in situ reporter) PMID:22281198
- ins-7 (Insulin-like peptide 7;putative insulin-like peptide beta-type 4): (Nematoda Life Stage, in situ reporter) PMID:23539137
- nhr-219 (Nuclear Hormone Receptor family): (Nematoda Life Stage, in situ reporter) PMID:22683808
- ins-36 (INSulin related): (Nematoda Life Stage, in situ reporter) PMID:23539137
- dyf-5 (Serine/threonine-protein kinase dyf-5): (Nematoda Life Stage, in situ reporter) PMID:22683808
- grld-1 (RRM domain-containing protein): (Nematoda Life Stage, in situ reporter) PMID:21037582
- daf-19 (RFX-like transcription factor daf-19): (Nematoda Life Stage, in situ reporter) PMID:10882127
- gar-2 (G-protein coupled receptors family 1 profile domain-containing protein;Muscarinic acetylcholine receptor gar-2): (Nematoda Life Stage, in situ reporter) PMID:11032868
- xbx-1 (Cytoplasmic dynein 2 light intermediate chain 1): (Nematoda Life Stage, in situ reporter) PMID:22683808
- bbs-1 (BBSome complex member BBS1): (Nematoda Life Stage, in situ reporter) PMID:22683808

Identifier: WBbt:0005759
Parent terms: is a neuron
Child terms with annotated genes: HO neuron (34); CEM (35); URY (41); PC neuron (7); spicule neuron (21); chemosensory neuron (681); thermosensory neuron (93); odorsensory neuron (339); ray neuron (69); carbon dioxide sensory neuron (259); mechanosensory neuron (453); oxygen sensory neuron (195); osmosensory neuron (167); nociceptor neuron (167); PHC (48)
